GO term: naphthalene catabolic process
Species: Mus musculus
Database: Gene Ontology annotations
Description: The chemical reactions and pathways resulting in the breakdown of naphthalene.
Identifier: GO:1901170
Synonyms: naphthalene breakdown; naphthalene catabolism; naphthalene degradation
Parent terms: is a hydrocarbon catabolic process
Aspect: biological process
Evidence codes: IEA electronic annotation; IMP mutant phenotype

Genes annotated directly (1):
- Cyp2f2 (cytochrome P450, family 2, subfamily f, polypeptide 2): acts upstream of or within, IMP PMID:16876762 | involved in, IEA
